# regulation of cell cycle phase transition (GO:1901987)

Organism: Caenorhabditis elegans
Source: WormEnrichr library GO Biological Process AutoRIF
Set type: genes linked to the term through PubMed papers that mention both

Genes (12):
- lin-41 (Protein lin-41)
- gld-1 (Female germline-specific tumor suppressor gld-1)
- cul-2 (Cullin-2)
- cdc-25.3 (M-phase inducer phosphatase cdc-25.3)
- cdk-1 (Cyclin-dependent kinase 1)
- oma-2 (CCCH-type zinc finger protein oma-2)
- lin-23 (F-box domain-containing protein;F-box/WD repeat-containing protein lin-23)
- wee-1.3 (Membrane-associated tyrosine- and threonine-specific cdc2-inhibitory kinase wee-1.3)
- oma-1 (CCCH-type zinc finger protein oma-1)
- cki-1 (Cyclin-dependent kinase inhibitor 1)
- cdk-11.1 (Cyclin-dependent kinase 11.1)
- bcat-1 (Branched-chain-amino-acid aminotransferase, cytosolic)
